Cancer immunotherapy by PD 1 blockade
Homo sapiens, Harmonizome dataset WikiPathways Pathways 2024

Link: https://www.wikipathways.org/pathways/WP4585.html
Set type: pathway
Association: protein-pathway associations from curated pathways
Measurement: association by literature curation

Genes (23):
- BATF (basic leucine zipper ATF-like transcription factor)
- CD274 (CD274 molecule)
- CD3D (CD3 delta subunit of T-cell receptor complex)
- CD3E (CD3 epsilon subunit of T-cell receptor complex)
- CD3G (CD3 gamma subunit of T-cell receptor complex)
- CD8A (CD8 subunit alpha)
- CD8B (CD8 subunit beta)
- HLA-A (major histocompatibility complex, class I, A)
- HLA-DRB1 (major histocompatibility complex, class II, DR beta 1)
- IFNG (interferon gamma)
- JUN (Jun proto-oncogene, AP-1 transcription factor subunit)
- LCK (LCK proto-oncogene, Src family tyrosine kinase)
- NFAT5 (nuclear factor of activated T cells 5)
- NFATC1 (nuclear factor of activated T cells 1)
- NFATC2 (nuclear factor of activated T cells 2)
- NFATC3 (nuclear factor of activated T cells 3)
- NFATC4 (nuclear factor of activated T cells 4)
- NFKB1 (nuclear factor kappa B subunit 1)
- PDCD1 (programmed cell death 1)
- PDCD1LG2 (programmed cell death 1 ligand 2)
- PTPN11 (protein tyrosine phosphatase non-receptor type 11)
- STAT3 (signal transducer and activator of transcription 3)
- ZAP70 (zeta chain of T cell receptor associated protein kinase 70)
